ELF1_HepG2_hg19_1 (part 1 of 3)
Homo sapiens, Harmonizome dataset ENCODE Transcription Factor Binding Site Profiles

Set type: transcription factor binding site profile
Association: gene-transcription factor binding site profile associations by binding of transcription factor near transcription start site of gene in cell line
Measurement: transcription factor DNA-binding by ChIP-seq

Genes (8497):
PPP3R1 ZNF527 ACER3 SERPINB1 HSPB2 PNRC1 ZSWIM1 LINC00526 OXLD1 ZNF768 SLC25A36 MPHOSPH10 WDFY1 PIK3R2 MOGS STX6 UBXN4 GMPPA PHLDB3 FAM120C TPRN ADIPOR1 CLEC16A SPATA7 DNAL4
SUPT6H SREK1 HAUS2 ZNF292 CCT3 DHX15 CHIC2 ARFGEF2 KATNIP ACYP2 LRWD1 ATG16L1 PNPLA7 IMP3 MCCC2 AP2B1 TMEM208 ATF6 PER2 MNAT1 DPP3 FAM114A2 RPAP1 SCLT1 DALRD3
TARS1 SCAND1 CATSPERD NFATC3 ANXA4 DYNC1LI1 TRIM8 SLC36A1 SHTN1 SNORD68 CAPZA1 DNAJC22 ANKIB1 REPIN1 TMEM101 FAM185A SELENOS MIR3199-1 PSMC3IP GFPT1 FAABTP PLEKHJ1 MALT1 ZFAT WDR43
RABIF IRF5 KLF1 NUDT21 HSP90AB1 RPN2 EGR3 DUSP19 MANBAL RAVER1 ARMC6 C17orf58 FGFR1OP2 DNAI4 KMT2E DNAH7 GAPDH RSPH1 BTRC ZNF148 MRFAP1 SFT2D1 FKBP10 MT1F PAK1IP1
ANO6 ACTB TBC1D17 PTPN23 LOC285847 IFT46 GOLGA4 CHTF18 NFE2L1 PITPNB TMEM79 SLC38A10 DOCK4 MIR3656 KCTD2 IDH3G HNRNPA1P10 PDCD4 TMEM68 ZNF518A TONSL STX12 LEMD2 MSL3 H2AZ2
ATG4B SHOC2 RPS17 MIR3960 SEPTIN8 TLNRD1 RPS27A PRPF19 RAB24 NDUFA2 TMBIM4 PIP4P2 ENO1-AS1 ZNF275 FANCL AEN BAP1 MIR4434 BTF3 ZC3H11A RPP25L SRRD C3orf38 TUBG1 ZFP64
AP2M1 RIF1 OGT OTUD4 JUND RALB NUP43 MIR2277 TMEM126A RNF126 MYH7B CMAS SLC25A28 SLC61A1 AHCY B3GALT6 FAM174A PDAP1 LUC7L3 F2 STN1 SPRED2 TMED5 PIP4P1 PLCXD1
PYM1 LCOR BCKDK LOC100270804 AGO1 SAT1 PAN3-AS1 LOC729966 COA7 AUP1 NAT14 CBX3 DCTN4 MT2A NFE2L2 SZT2 TMEM184C MYDGF SERPINA10 PRKAB1 PICALM LNPEP SUB1 DGUOK SLX4
HECTD3 PPIL4 MEGF8 CENPC DNASE2 MIR3615 SIRT4 HERPUD2 HNRNPC CBR4 RAPH1 DIS3L2 SLC35A5 SLC22A23 FKBP2 SEC23B AXDND1 KBTBD7 JMJD4 RAD21-AS1 OSBPL7 MAFK SF1 CUL4A HCFC1R1
DNLZ SPAG4 TMEM102 JMY WDR53 UBAC2-AS1 RHNO1 HPCAL1 RUNDC1 NDUFV2 GTF2A2 DET1 RLF AKAP7 PIMREG MAN1A1 PLEKHO2 VPS33B MTX3 TRMT10B NES KCTD6 NFXL1 ANKRD31 ZBED4
SNORD46 ATRAID G6PC3 MEA1 NAA20 ZSWIM6 CCDC124 ZFYVE27 SLC12A5 CEP192 KIAA1958 COQ9 YTHDF2 DIDO1 LOC100287036 TGOLN2 RIPK2 KLF13 CHMP2B STAT3 LINC00115 IYD AGMAT UBAP2 ISY1-RAB43
NUP93 GALNT2 MTMR10 GDAP1 DHRS2 BST2 PEDS1-UBE2V1 SNTB2 NISCH CCDC39 ZBTB34 SURF2 WBP1L PANK2 ULK4 ARFIP2 ZNF625-ZNF20 CLMN RPS6KA3 CDH24 CCT2 KCTD11 LINC02875 EIF2S2 NUDT9
CDC5L AIG1 MKS1 FRS2 CPAP TELO2 DHRS7 SNX10 PKN3 NDUFB11 PRKAG1 ZNF512 LOC645513 TYW3 SNORD101 CLCN2 CSNK1G2 CCZ1 ARHGAP12 EIF3G BORCS8 RABEPK GTF3C5 CBFA2T2 SCAMP5
BEST4 CARD8 THAP4 AGRN ZNF419 RPL19 ZNF519 GALE COMMD10 IER3 ISCU MAPKAPK5 BRCC3 ATG5 EIF3I EIF4EBP2 ARPC1A SYT11 NEAT1 C6orf120 CENPQ MCUR1 MRPS33 ZNF841 TBC1D8B
POLR3GL SNORA10 KAZALD1 STRN NHLRC3 ANKRD11 PSME3IP1 CLTA EAPP SFT2D3 ZFPM1 TNKS MIIP MIR3913-1 TMEM138 AAA1 BLOC1S6 CUTA ENTPD2 KICS2 ZNF567 CEBPG UBQLN4 DLX6 RECQL4
SPAG7 RASSF7 DPH3 THAP1 STRAP NGEF IWS1 PSME1 ATP5F1A H4C2 SNX30 MRPS2 PSMA6 EEF2KMT RPTOR HINT1 TMEM161B PSMB5 RPS25 C19orf47 CHMP5 KLF15 WASHC2C SOD1 WASL
RIC8A ADAR NR5A1 BET1 ODF2 MPC1 ARRDC1-AS1 NKAP MRPL28 ZNF252P NKIRAS2 MAP3K10 KCNJ11 ZNF230 AGO3 FHIP1B HIRA FNTA DNAJC6 BRD9 RASA1 MNT NDUFAF8 LRRC23 RPL18
CNOT8 MIR4479 BRCA2 SDHD PIGS SKP1 PEF1 SLC49A4 NDUFB10 SSB UBE2A MRPL19 NCAPD2 RAD51D ZNF692 ACOT8 PRKAR1B TIMM10B IRF9 SELL SEPTIN2 SNHG20 N4BP2L1 H2BC5 ATP6V0E1
PRUNE1 PRIM1 BROX FBXO4 RNF20 ATP9A ZNF267 SNORD45A PLAG1 GOSR2 TRAF1 SAP130 RHEB TMEM192 ARL2BP TTLL5 NSL1 METTL26 TSGA10 FOXRED2 PYGO2 CSPP1 IQCB1 FBXO11 RPL23AP53
GSTCD AAMP LRRC36 CAPZA2 ZNF304 MAD2L1 ZNF860 APH1A SERTAD1 MERTK GCDH THBS3 LOC728819 VTN GEMIN8 MAP3K8 EP400P1 FLJ21408 SOCS7 RBM39 ZFYVE19 CARS2 CLTC UNC5CL CISD3
LIAS EDF1 NPC2 IBA57 ACAP3 CBFB TAF15 NUDT12 GTSE1 RAB2B LYPLA2 DEPDC7 EOLA2 SUPT5H MIR4638 RPE ETHE1 DCPH1 RABL3 NOL6 LGR5 KIF18A GEMIN6 MDH2 LOC728613
SLC67A2 SLF1 PAXIP1 GIT2 DCK TIMM17A RYK NOP9 METTL14 THADA SNU13 ATG2B CITED2 ING2 TM9SF3 LOC730101 PHF1 TWNK C19orf25 MARCHF6 CTPS2 ZNF816-ZNF321P CETN4P SLC52A2 EIF4E2
TECPR2 SUMO1 ZNF791 COX7A2L MUTYH DOP1A KNTC1 GSK3A VCPIP1 GLRX5 OGA TUBGCP4 CCDC6 MRFAP1L1 REV3L ESF1 AP3M1 CC2D1B SLMO2-ATP5E C9orf163 TBC1D25 MSRB1 ALG6 VSIG10 LOC100507634
CCNH NEDD1 HKDC1 NR1D1 CNEP1R1 FBRSL1 RAB34 ARID2 EMC6 RHBDD1 ZFAS1 E2F2 AADAT EEF1AKMT2 PGLS IK SCAF4 LSM14B CCDC28A PHLDA1 ZNF815P PRELID3B RWDD2B CCNA2 KRABD5
GMCL1 ZNHIT1 LITAF POLR1F IPO8 ZC3H12A EIF5B FAM120B GTPBP10 LENG8 PMM1 LOC729609 CADPS2 ZNF624 CIB2 MARF1 DBP SMAD5 ASB8 CLDN12 HPD MALAT1 UQCR11 BTBD19 DCAF12
NELFB ZC3HC1 TEPSIN CNDP2 CASC2 PSRC1 EIF4B SNRPB DUSP22 PHF8 FANCG CCDC71 IPO4 EDEM2 LOC100289495 ZHX1 TBC1D19 ARRDC1 PSMC1 PPIL2 MYO9B RNFT1 LUC7L SUGCT IFRD2
CYP20A1 LOC100128531 TMEM131 TRO H2BC15 MEIS1 LINC00226 MIR3148 MRPL47 NCAPH2 KAT8 USP5 TEX19 SH2D3A ZNF45 MIR3143 UTS2B SNORA78 ZNF845 CEP63 COG8 LPGAT1 SNORA13 LOC283922 SLC35B3
RFESD SPATA2L TEDC2 ERP44 RIDA MEGF9 CT45A6 GPHRA RNF166 N4BP1 RNF13 MAP1LC3B PTK7 EXOC2 NAPG RHEX ZNF496 ATP6V0C UBAC1 LAMTOR3 MED6 USP33 ZDHHC13 PINX1 SYMPK
METTL17 FRAS1 AGBL5 CWC25 ATF2 LYSMD1 FUT5 NCDN RPS20 ENTPD8 SUN2 KLF9 ALKBH4 RCCD1 TRAPPC2B PPP1R15B LOC100288846 MMUT USE1 ALKBH5 TNFSF13 TRMT61A ETV3 DCP2 MAN2C1
RNF151 SRBD1 CENPBD1P STAT6 XPNPEP1 TMEM120B WDR11 RAB4A AHDC1 KCTD19 INTS7 SIK2 PALM EAF2 TRAPPC4 MSH6 TSC2 NTHL1 ZZZ3 SETD6 PMVK GOT1 ZNF70 INKA2 DNAJC27
SLC35A3 SVOP LOC256880 RNF103-CHMP3 TMEM243 RPL7A ECI1 CTSO NDUFAF4 FHOD3 ASB16-AS1 COQ7 ZNF623 CARMIL1 BTF3L4 RRAGC SLC71A1 FBXO33 UQCRH AIMP1 SUGT1P3 TLCD5 POMT2 CTR9 HLTF
MADD POP4 SLC5A6 C1orf159 ABRAXAS1 TMEM186 SMARCC2 TFE3 SERPINA7 MFSD12 MLKL PRMT2IP PGAP3 MGST2 RNF38 SYVN1 PXT1 ABCA15P TRAPPC5 KLHDC4 HIGD2B HMSD UBE3A LRRC14 EMC7
DISP1 UBE2Z E4F1 C11orf68 HACL2 RAE1 SLC66A3 ZNF813 CCDC90B EMSY RBM12 CENPL BPIFB2 REXO1 NKD1 EIF2B5 MIR330 KRABD3 VPS11 DPH7 NACC1 NXT2 FAM180B SLC39A6 DHRS4
CDC45 AGBL3 SAFB ABCA3 MLH1 CALM3 SNORA70 RPL21 TSN SF3B2 CCDC61 FOXC1 NDC1 ZNF317 CYB5B DUSP11 TUFM SPC24 TP53BP1 NHERF1 NBR1 GABPB1-IT1 ERLEC1 ARMC7 AHCYL2
ACD NCOA7 SETD4 MIR4736 GID4 MECR TRIM47 VKORC1 EMBP1 USP11 CRB3 ZNF184 NXPE3 SMIM26 HNRNPL COPS3 SPOPL RAB11FIP2 LINC00313 TAF13 SKIL ISY1 ZNF202 ATP6V0B PPP4C
SOX4 SNX4 BKGD WARS2 ATG13 GSR PPP2R2A MTFP1 GOT2 RPGR MIR933 RTN4IP1 KIF9 HCG18 ACSL3 TTLL13 PRPF4 PTTG1IP RPL35A FPGT TBC1D16 DHRS4-AS1 NINL SKIC8 CDK1
LONRF3 ATG10 NEMP1 CPSF2 SLC25A39 ATP11A OARD1 ARL13B IER2 MRRF RCSD1 AKIRIN2 ZNF778 ZNF665 RESF1 SEC11A JDP2 DYNLT2 ZNF250 DNAH14 UBA7 TSPO2 REEP6 USP3 DDX1
DNAJA2 RB1 ZNF610 TXNL1 IRF2BPL SPAG5-AS1 FAAP24 KCNJ10 ACTMAP BABAM2 SNRPD3 PIAS2 DNAAF4-CCPG1 SPSB2 WBP1 SDR42E1 ELOVL6 RTN4 SMCR8 EPM2AIP1 RRP12 EIF3E RRM2B TBC1D22B VPS26A
FXN ILK SNX3 TMEM230 CHMP1A MAPRE1 DLST FCGRT ABLIM2 PPTC7 ARPC1B USP28 BMF OFD1 APOA1 TMEM87B ZNF879 PRKAB2 POLR1G DCAKD TMEM184A ZNF57 YY1 WDR19 ORC1
ZBTB41 TMEM260 SCARNA2 RPL39 EMG1 INTS5 PPP1R27 PRXL2B MRPL33 MTCH1 TAB1 PYCR2 IL22RA1 BTD NUMB BSG TFPI ABAT CIRBP-AS1 EIF3D NDUFS5 MAPK13 BAG5 MINDY4 ACTR8
OS9 ASAH1 CEP295 LLGL2 MIR3154 NPRL3 DISC1 MAN2A1 BCL3 ZCCHC3 ZC3HAV1 FHIT ELAC2 ASB1 ODR4 UBL5 P2RX6 TMEM18 IRF2BP2 LHPP GTF2H1 NCOA3 ZFP14 ZNF276 PPIA
ERMARD ACTR3B PPP1R3C ZWILCH ING1 TRAF7 ZFYVE26 FBLN7 MRPL27 LRCH4 SP100 ORC3 MYRF-AS1 RBAK-RBAKDN RHOT2 TRIM71 NPLOC4 RGL1 PIGY DHX40 CREB1 ISM1 TMTC4 GSTA4 PKP4
ANKRD40CL APLF CAMK2D RNGTT RPRD1B CARF CCNYL1 PRM1 CCT4 PDZD11 EIF4A1 PKMYT1 RMDN1 HEXA-AS1 NAA60 MSH3 CCNDBP1 NR1H2 PRDX6 YIPF3 PALM3 ZBTB4 COQ3 RPS29 ATG4C
ZFP36L1 IFT20 CEP20 MAVS LOXL4 ATM CAGE1 CDK12 LCORL SCAF8 EEF2K TGIF2 LOC400548 HMGA1 ZNF551 RNF4 ANKFY1 DCP1B OMA1 ENOX2 PAGR1 DDX19B CEP164 TCP11L1 SRC
CUL9 RPL24 MDM2 COQ10B LOC113230 IL1RAP PDIA5 ZNF321P FMN1 UBE3C RPF2 ZNF565 NRDC PDIA6 NUB1 AHCTF1 SNORA57 RPRD1A PSMD13 PLD3 LOC100506804 METAP2 NIP7 DHDDS PPID
RBM15B UNK PRMT7 DFFA TOB2P1 MIR210 WDR36 NME6 LEKR1 MIR4781 RPLP2 SETX SYNJ2 SMURF1 FBXO15 JAK3 AAGAB UBXN6 MINDY1 C1orf220 HPS6 NOP2 SLC35F6 RFC4 XPC
ZNF384 ING3 SLC35E3 PPIB RITA1 NME3 POR RCC1 KRT8 NELFCD ZNF69 KRTAP10-4 SMAD3 PPAN-P2RY11 MRPS18A NAA10 C8orf44-SGK3 TRIM44 SGMS1 LIG4 ATP5F1B BCS1L C1orf35 ELF3 GUSBP11
TRMT44 MED22 ERLIN2 CSDE1 FAM86C2P GGA2 SLC43A2 RABGGTB HCG25 SPTLC2 PPP1CA PDCD6IP ACTL8 PNPLA3 THOC6 ARL2 ATP5PF GGNBP2 RETSAT C8orf76 NAA50 SPPL2A PSMB10 FAM174C TIMELESS
UACA MRPL49 NIPAL2 POLR1C ACTR3C FOSL1 EPS8L3 PTGR3 TEAD1 MYCBP PUS1 B3GNT7 PELI1 ZNF792 FAM149B1 GATAD2B EIF2S1 PSMF1 BDH2 ZNF24 GARS1 SLC25A4 UBE2V2 PCDHB2 ACOX3
SRRT WBP11 RNASEK FBXL8 HSD11B2 JMJD6 LIME1 NCAPG SLC16A5 TGFA MOGAT3 CHD4 DARS1 SELENOW DDX59 ESR2 MPV17 PHB2 LDHA CYP27A1 TTC41P HDGF PILRB CLP1 FLJ13224
ME2 MFSD11 NUDCD1 MED28 ZNF765 ANTKMT ZFAND2B FMNL2 ZNF180 FAM110A RAD21 MIR3124 RNF113A ZCCHC7 TFB2M LTV1 RBBP9 UBE2J2 DDHD1 ATP5MC3 SLC35F5 TMEM170A GCC1 NR4A2 UBE2Q1
SBNO2 TRIM33 POLR1A TIMP1 NCOA4 TAF10 BLOC1S3 TRIM41 GHITM ERBIN HEXIM1 GGA1 PRDM15 SWI5 PACSIN2 BUD13 TECPR1 MIR3687-1 PDHX ACLY PI4KA TTC32 ADAM10 SCAMP4 CLUHP3
PDSS2 FBXL9P DENND1A DHRS1 C2CD3 GADD45A IKBKG ZNF709 SLC25A16 TCAF1 KLHL36 EFHC1 RPS8 HARBI1 SEC24B-AS1 TMEM128 SPRYD7 NHSL3 UBN1 MAP4K4 BCAP29 ADO ATP13A1 TMPO CAAP1
PURA DNAAF8 XPO4 NPRL2 ATP7A MCAT NAGPA GOLIM4 TRIM14 EAF1 SERINC1 SHBG UBE2I DNAAF10 TMEM41B SF3B6 GPBP1 PEX11B ARPC4 MTA2 ZNF7 MIR1229 LOC100287042 RILP DTWD2
UTP14A ATXN3 TBPL1 DEK NSMCE4A PREPL ZNF573 GNPTG CTDP1 UBXN1 CELSR3 SETD9 ASH1L LACC1 RPS27L IGHMBP2 GSTZ1 JPX PWWP2A INPPL1 PNO1 PTPN2 ERVK13-1 LRRC28 HCCS
DDX31 RPS6KB1 MIB2 WDR73 ABCA17P CCR1 RCOR3 RPP14 BTG3 KDF1 CHAMP1 CDC23 MLLT1 YY1AP1 SPMIP4 ZC3H13 LZTS3 HDLBP SLTM FTO SYNRG EIF3L ARHGAP11B RNF115 SNORD58B
GPX2 TTLL11 FAAP100 CCDC40 PABPC1L EEA1 C16orf95 CHCHD1 UBOX5 MOB1A RBCK1 B4GALT7 METTL1 CNN2 ARID1A BLTP3A C1orf50 MRPS35 VMA21 ZSCAN25 YDJC NDUFA13 ARHGAP27 YEATS4 GET4
HDHD2 POC1B RARS2 GXYLT1 KIAA0319L TIPIN GFM2 DMWD HNRNPLL FKBP8 UTP4 H3-3B AP1G2 SNORD60 CYB5D1 TTC16 CHKB TSTD2 ZNF786 CYB561A3 GDPGP1 CMTR2 CRCP TROAP CSNK1G3
SPEN-AS1 HDAC7 DDIT3 PITPNM1 ACTRT3 ITFG1 ANKRD1 ZNF233 TCIRG1 HNRNPA0 RC3H2 ZNF107 CD164 PRC1 ERLN ARL3 MROH8 ZNF638 UPF3A TRAF2 TARS2 CAMSAP1 MXD1 ZNF598 RNF41
LOC339803 RPL21P28 HCRT SLC5A2 ANKRD13A UBXN2B FBXW11 ATXN7L3 KLHL11 SMG6 BPGM LDAH PHLPP1 GRK4 DBIL5P ZNF501 C5orf15 NDUFB6 C19orf12 PROS1 ALG13 ATF1 UBE2C ZBED6 TXNL4A
RNF144B MANF KLHL2 ZNF678 NEMF PHC3 BLOC1S4 ZFYVE1 ETV6 HAX1 APBA3 PPM1D MYD88 MIR4784 OTUD5 SMIM29 CDC6 ZNF597 MAP3K4 ARL6IP4 RELL2 ANKRD40 SPATA4 TAGLN RPL37A
ZC3H15 CREBZF PCNA ZNF219 GFER COMMD6 SBDSP1 CHCHD2 WDR37 MIR4687 CDK13 NSMAF CIRSR TF FBXL13 CIAO2B CHD1L RNF213 ZFYVE9 TBC1D14 CBX1 FBXW2 PHAX CCNP RNF5P1
GOLGA1 GGCX ARFGAP1 PHF7 FOXH1 RABGAP1 UBE2B ISL2 ANAPC10 TOP2B TRMT1L DCBLD2 DDAH2 SS18L2 BRD8 PLEKHG4 VPS26B SH2D4A ABCA5 ARHGAP26 NAPEPLD TMEM9B SUFU MGA STIM1
SLC25A21 PYGB FBXO8 KBTBD4 PPP2CB AP1AR OST4 IDH1 GRPEL1 NTAQ1 CAMTA2 PRADC1 RER1 ENTPD5 RANGAP1 WDR31 SMG1 NFYC ZNF114 C6orf89 MAP3K13 GET1 MIR484 PTDSS2 ANKAR
EFHD2 SLC7A6OS PDE4A GDAP1L1 PATZ1 HAAO RCL1 STXBP3 MIR3678 PRKD2 PNN PARP14 MAP2K1 NFKBIB GLCE CHRD OXA1L GPX4 LOC728730 GPCPD1 PEX16 SSH2 ZSCAN21 TYK2 GANAB
ZNF660 ERCC6 SAP30 ARL15 TMEM219 SKIDA1 TFDP1 MAF FLJ30679 CSKMT ABRACL LRRC27 SERPINA11 ZNF197 ETV1 SUPT7L RAD51AP2 MKRN1 CD46 TTC39B METTL13 HACD2 RBIS GLRX HSBP1L1
THBS1 SUMO2 ACSL4 MPZL3 MIR1538 ASXL1 LENG1 ADSS1 DDX23 ZNF862 PGP FANK1 ABCB6 ZNF714 YRDC EXOC4 XPO6 HCG11 CDC50A COMMD1 DZANK1 BRI3BP WRNIP1 EGR1 TOR4A
CFAP418 SFXN2 NRM MOB2 PDZK1 NUP85 ITCH SP140L HMMR SRRM3 PTDSS1 SNORD49B SP2 ATP6V0A2 CCDC57 SLC25A32 LMNA ATRN PRR19 CMTR1 SIRT7 HEXA TGDS ZBTB47 DNAJB9
DARS2 RINT1 TPRG1L AGGF1 VPS26C LNP1 RAD54L WRAP73 GRB7 KLHDC2 EEF1D CPOX NT5DC2 POGZ SERINC4 THOC2 CAB39L HSF2BP POLR1D RBBP6 ZNF133 LMTK2 LINC00273 CHRAC1 MATN3
LOC389247 ZNF827 GDAP2 MINPP1 PRMT3 EBAG9 ABHD3 LRRC56 VPS33A DHX8 HLA-E TMEM198 DTYMK TADA1 CSRNP2 CD2AP GNL3L PLSCR1 SAFB2 SEC14L5 DBNDD1 CARD19 TLE1 SNX8 FDXR
PGAM1 PDE12 LETM2 RPS16 PIK3R1 ACTG1 SDF2 ANO10 DNAJC7 TGFB1 RAB18 TATDN2 NDUFAF3 ZNF3 MED18 OSTF1 SOCS5 XRCC1 SNHG6 TEX264 SMARCA2 PRDX3 NUDCD2 PIH1D2 AVL9
ARL6IP1 PLD1 MDH1 ALS2 KYAT3 HP LRIF1 RPL5 AP5Z1 DENND5B MCRIP1 ARHGAP45 MAPKAPK5-AS1 KIF3C NBR2 SLF2 AMDHD2 CFAP57 KLHL12 TXNL4B SERINC5 PIGT WAC FBXO16 TMEM258
ZGRF1 TMEM198B JUN SNAPC5 ZNF823 EMC1 MST1P2 PLS1 FUCA1 USP40 SPCS3 METTL15 ANKRD10 SLC39A4 TXNDC12 AMDHD1 MIR4505 EIF3M LRRC40 FAM117B AKAP1 KLHDC3 KIF2C FBXW8 SLC38A6
PIK3R4 COPS7B NOP58 LEPR TMEM183A PPWD1 PMS2P3 PPM1H PIGH RIC8B BMS1P4 PI4K2B ATG14 IL27RA SLC12A6 RCE1 UGCG AKR1A1 LRP10 PFN2 ERC1 EIF4G1 TMEM74B DNAI7 ETAA1
TMED2 ZBTB25 COQ8A NFKB1 ALDH16A1 ALDH3A2 UBA52 TMT1B CIB1 MMAB DCUN1D1 VPS53 ALKBH7 ADGRG6 RB1CC1 SNHG29 MAPK14 VPS18 NDUFB7 RHPN1 KDM5B SLC75A1 YBX3 CHCHD7 ANKRD36
MIR718 RNASEH2A VMP1 GORASP1 LOC100506083 KLHDC10 CALM2 TMEM62 POFUT2 POP7 STUB1 MTMR12 LOC100630918 LEO1 STAM2 VPS25 POLR2M GINS4 AGAP1 NDRG2 ULK3 ALAD UBE2F MCF2L-AS1 CACYBP
MTG1 SNX9 ARID3A PIBF1 GATAD1 GLCCI1 MCM10 ATXN10 LRG1 KLHL9 GDI2 MIR7-3HG MCRS1 SLC38A7 FUBP1 LEPROT NDUFV1 ZNF684 PROX1 C11orf71 ARMH1 WWOX TCF12 MAN1A2 MIR4453HG
CRMA IL17RA OPN3 GATD3 KIAA1143 ATP5PO BLOC1S5 MAN1B1 CSAD CDKN1A MTHFD2L TLCD1 CHKB-CPT1B BAG4 GOLT1B CCDC148 PIPOX PFKFB2 GPN2 FASTKD4 BLTP2 CYP1A1 XKR9 CCDC22 FABP5P3
H2AC11 DFFB CDC40 TMEM94 NFKB2 LOC642852 ZFYVE16 MIR4449 FPGS PRPF6 SBDS ADPRS GPR137 SLC25A51 HLCS RAB3GAP1 MFN2 NRDE2 NUBPL ELAVL1 SSC4D ERH WDPCP ZNF195 TTK
CUL3 NOL7 NMNAT1 STRIP2 COA8 ZNF614 NUDCD3 CCNB2 RTF2 CDC42BPG SMIM12 ARFIP1 REEP5 UTP3 ANKRD44 TMEM217 PARP4 DHX29 PPIG C9orf40 GTPBP8 DMAC2L ZNF205 AHSA1 RETREG2
NEURL2 IMPACT CPTP ZNF256 PRKY PEX12 STYXL1 PPP1R35 RPS3 LYN ATP5IF1 TOB2 MIR3153 NOL11 NEK9 WIPF2 M6PR SNORD2 MRE11 SETD5 CEP152 PRKDC SDCCAG8 POGLUT3 RMC1
EEF2 POLR3E F7 FBXL12 KLF10 FRAT1 MARCHF7 IMPDH2 HNRNPA1L2 ABCC11 DAP3 CCDC7 SALL1 ZNF503 TVP23B MAPKAP1 ZNF641 RIMKLA SETDB1 LOC100507373 SCO1 SNHG12 R3HCC1L BCL2L12 TOP2A
CHPF2 CCNB1IP1 PWP2 DHRS12 ZNF263 ZNF740 PLA2G6 PCTP PPP1R16A MRPL1 OLA1 CDCA2 ELP1 TOR1AIP2 DNAJB13 ELOC NABP1 SLC29A1 TLN1 STK16 PDCD10 ZNF706 C9orf78 ECD DENND1B
C2orf76 SIRT5 TGFBRAP1 LOC100506207 NELFA RBKS RPL34 SNHG3 SEMA4C CYB5R5 SNX15 MAP2K5 NUP160 TMEM267 COPZ1 SNORA84 ZNF284 RAB4B OSGEP PARP3 DBF4 PSMB7 ELK4 IQCK CABP1
LTBP2 BCL7B SOX18 PPIL1 QTRT2 SNORD65 ZSWIM8 PCNP TIMCC TSEN54 ILF2 ZNF143 GCAT PIGB DTNBP1 COP1 PDK2 GCC2 NR5A2 LZTFL1 TTC1 SNORA26 PPP1R21 ZNF589 RAB33B
SREK1IP1 RUVBL2 MIR4741 TIAL1 AURKAIP1 NSMCE1 ZNF2 PRCC EIF5A2 SCRN1 HDAC8 KLC4 DOCK8 GGT7 UPF1 TOPORS SLC38A1 LOC100133315 SERPINA1 CC2D1A SMIM20 COG5 STK11 TRAPPC10 RNU6ATAC
GNMT ZFP69 STRADB KLHDC7A CILK1 CD320 H4C16 CDKL4 CCDC86 THAP11 PATJ FOXA2 FDXACB1 SNW1 RPS23 LOC100505666 NEK8 KIF20A KARS1 PPP2R2D COMMD4 CCZ1B ZNF331 SPATA17 HEATR5A
GCHFR TBC1D2B CARD9 COX15 CYP4F12 SEC22B ZNF836 FBXO48 ABHD15 ACBD5 PMPCB CHID1 RPS21 ASXL2 FRYL MRGBP MIR210HG SRPRA TRAM1 NEK2 GIPR VTRNA1-3 SCAND2P YARS2 FEM1A
PSPH TPK1 MOCS1 RPL6 SURF4 METTL2A GEMIN4 ZNF324 B4GALT6 ODC1 KLHL32 VAMP4 RNF24 SCFD1 MAMSTR SH2B1 ATP6V1D LMAN2L PMPCA RFC3 PPP6C RNF25 ZNF41 APOBEC3C POLH
LMTK3 MRPL46 RAB7A DHX37 SMARCAD1 UBE2D3 ZNF121 INTS3 WARS1 CIAO2A ARMC1 SLC39A13 RPS27 FAM157B SDHAF1 RAB21 LOC100132352 PPP1R8 RRM1 FRS3 MKNK1 RPS12 RRAS ARMCX5-GPRASP2 ODAD4
ZNF552 CACFD1 PSMC3 PSMD10 TLL2 NUFIP2 LRCH1 SLC25A44 TBC1D10B SH3PXD2A SFT2D2 AXIN1 RO60 MSANTD2 LIMS1 SOX12 ATG3 TMEM222 MIOS UBE2N HMG20A ZNF721 CDIN1 LRRCC1 ELMOD2
OAS3 LMNB1 TMEM179B SGPL1 IFI27L1 SNORD55 CCNI SAAL1 RBM14 INHA FAAH NEK11 ARMC10 ALDH7A1 ZNF146 DCDC1 ASB7 DDX49 MYLIP MIR191 TAOK3 PSMA5 MRPL4 HDGFL2 GNG5
MIS18A SNORA14B PAAF1 HERC3 FAM161A PSMB3 RPS7 JOSD2 SLC37A2 USP15 SETD1A SKIC3 CACTIN HINFP CAMKMT ANKRD20A2P ZIM2 TCAM1P RBM8A KIF15 FARS2 GYS1 IFT52 UPF2 FNDC8
ANXA11 UBE2Q2P1 SLC35F2 INAVA FEZ2 PPRC1 ZBTB37 SRGAP1 COQ10A FPGT-TNNI3K PPHLN1 SARNP GRHPR MFSD1 STBD1 PSMA3-AS1 BAX SPRYD4 RBAK CASC3 ILF3 USP1 PFDN5 UBAC2 PLPP3
RPSA AZI2 NECAP2 TMX1 LOC100506746 NDUFS3 PEX39 ITGA6 FTSJ3 UTP18 UCHL5 NTPCR HSPB9 BOD1L1 FAM91A1 DCAF1 NUP155 CLCN3 GPAA1 COG4 STPG1 TBK1 PRIM2 POP5 BMP1
ATF7 SLBP PKIG TMEM129 GPR32 LMBR1L ZNF213 UROD PFKL ASCL2 XRCC2 RAD51 TGFBR2 VPS39 KIF6 METTL3 TOMM20 ZNF20 BBS9 TBCC ADAT1 HPS1 ERI1 YEATS2 MRPS31
DNAAF5 HADHA ERO1B LOC100287944 PRELID1 KCNAB2 WASHC2A RFC1 WASF2 SUPT3H RPL13A PAPOLA PEX11A PLGRKT UGDH RIC1 ACO2 ZMIZ1 PHKA2 WRAP53 FSIP1 MLYCD CTC1 H4C4 NR4A3
GPN1 PPP1R13L TIGD6 SPRY4 PRPF8 SECISBP2 RCC2 ITM2C MYCBP2 KAT6B C1orf174 SNORD12C PPCS MRPL50 MIR4678 CRKL DDI2 ACTR1A NOB1 DCLRE1C CYB561D1 ZNF81 NEU1 SLC25A5-AS1 ACAT2
EFNA4 SARS1 GORAB NPAS2 ZNF563 RIOX1 FAM86EP ZNF511 HDAC2 HGS ENSA TOM1 IL11RA ATAD2B ISOC2 SMC2 CANX FBXW7 SMIM11 SUDS3 HAUS6 SMIM14 RANBP10 MYL12A TNS2
MTHFSD SLC25A43 CFAP44 VPS4B TBC1D31 TSNARE1 FUOM FRG1 TRIB1 LSM11 RNMT AFG3L1P TASOR2 ZNF766 SLMAP ZNF576 RSRP1 CNIH1 FANCM NME2 TIGD1 ARAF ENC1 IGF1R ACSM5
SNORD36B TEN1-CDK3 MGC72080 EXOC3-AS1 ERLIN1 OXNAD1 PDSS1 STARD3NL CAST TAF2 C20orf96 WNK1 ING5 TESK1 RHEBL1 ENTPD4 RPL10 CA5BP1 RPL37 USF1 ARSK CERT1 NUF2 SEL1L SUPV3L1
MCL1 SCAND3 ZNF485 SEC22A KDSR CRK MIR3652 LMF2 PPL SF3B5 NSD2 PPP2R5E RFK FGFR2 MDC1 POLE CDK2AP2 MIR636 SRSF1 AP5M1 SNX5 KIF13B DDX55 GSS ZNF749
IFT74 SLC35B1 NQO2 DEDD PACS1 RPL32P3 DYNLRB2 CHLSN DNMT1 ABCB8 CAPN10 SLC25A25 GTF3C4 MRPS28 DENND4A PFN1 SPAG9 RBM48 NECTIN3-AS1 CLPX COX6C ZFP36L2 PCMT1 TMEM250 CGGBP1
LUZP6 LAMTOR5 MBLAC2 PCNX3 RIMOC1 ZNF846 RABL2B N4BP2 MTMR14 PPP2R5B TNFAIP8 MTREX ZNF257 HNF1B PEX2 RILPL1 MAX PIGU TUG1 TAF9 MNS1 LOC100499194 LMBR1 MMP19 FZD1
RPS6KL1 WDR54 INTS9 CFAP68 ALPK3 ALDH1L1 DHX38 INF2 RTKN2 CFAP263 EIF2AK1 LPCAT3 DHODH FNDC3B BIRC6 HEATR5B C9orf72 ZNF669 LSM10 ANKHD1 COX7A2 LTA4H RPS6KC1 LRRFIP2 PPP2R5C
HNRNPUL2 MIR3610 CARHSP1 PGM2 LOC648691 CDK5RAP1 VCL FAM3C TXNDC9 RPLP1 ST3GAL1 TERF1 SLC25A1 MTFR1L KDM5C GRM1 SHFL PIGC SVIP BRIP1 NME1-NME2 SH3BGRL3 SNORA71D CALCOCO1 TAF5L
UCK1 SNORD59A ARHGAP4 HAUS8 DIP2B SLC25A40 RAD51AP1 SSU72 ABTB1 DHX30 ZNF264 FANCF OSGEPL1 ITSN1 ANO5 ACAD11 OGG1 CENPT RAC1 CNPY2 DOHH ZNF788P AARSD1 MEF2A C19orf44
GPR35 PCDH9 FASN MCCD1 RNF185 TENT5A TMEM256-PLSCR3 NUP50 MON2 NAA80 AP2A2 UQCRC2 ZCCHC9 SENP2 RRP9 RAB5C PLCL1 MANBA OTOR FBXL18 MRPS34 SCFD2 HS3ST3B1 MCM8 CST13P
IMP4 TLE6 BRCA1 RPL7L1 LOC100133091 HEY2 RELT CLNS1A RTKN CTNND1 SEC22C HIPK1 DPY19L3 KRIT1 MAP3K14 RGP1 ZNF517 HIC1 PA2G4 LAMTOR2 DDX6 PIN1 CCDC146 EEF1A1 MAPRE2
RBBP4 RBFOX2 ZDHHC6 ACAP2 ZBTB20 SNHG7 NKTR RRM2 RBM34 PGGT1B KIFAP3 FBXO32 ZNF528 ACTN3 TEDC1 UPF3B TRIP11 BCL2L2-PABPN1 CBX5 LATS1 CIAO3 MRPL44 MIR4734 PRH1-PRR4 KIAA1586
RAB35 DIAPH2 SNORD45C SAA3P SNORD18A HNRNPUL1 FHOD1 WDR74 TMEM181 MICALL2 PROSER1 ZNF268 NME1 ATP5ME CDK5 CCNG2 RFX3 SURF1 SLC16A13 MRPS16 GRSF1 MRPL41 SZRD1 H3-3A GMPS
DEXI ACSS3 SNORD54 FMR1 BET1L MTMR1 CEBPA ERGIC2 FLJ42351 TTC33 PCGF1 SMC6 C9orf85 KHDC4 TRIM35 MIR199B ABHD12 MED1 ZDHHC4 MTERF1 ETNPPL NAA15 APEH POLE4 GON7
IFT140 SDR39U1 TM2D1 KBTBD6 RNF146 MIER1 SELENOI EIF6 CYP4F11 SELENON LRTOMT PSD4 NAXD PRKRIP1 IFT81 ZNF616 CIMIP5 MIR659 LOC100630923 VWA8 APOB WDR90 CLASRP TIGD3 C1QBP
PTPN18 SLC44A1 ESRRA ID2 HSPH1 RBX1 MDN1 CYB561 GAB1 TTC14 ACOT1 CCL20 PSMD5 ZNF696 GLI4 CRELD1 VDAC2 ATIC VCF2 YTHDC2 GIGYF2 RAN TRAPPC12 DCAF5 MEX3A
